Organism: Homo sapiens
Source: miEAA, MNDR precursor

microRNAs (415):
hsa-let-7b, hsa-let-7c, hsa-let-7d, hsa-let-7e, hsa-let-7g, hsa-let-7i, hsa-mir-100, hsa-mir-106a, hsa-mir-106b, hsa-mir-107, hsa-mir-10a, hsa-mir-10b, hsa-mir-1179, hsa-mir-1180, hsa-mir-1181, hsa-mir-1183, hsa-mir-1202, hsa-mir-1207, hsa-mir-122, hsa-mir-1224, hsa-mir-1227, hsa-mir-1228, hsa-mir-1229, hsa-mir-1231, hsa-mir-1234,
hsa-mir-1236, hsa-mir-1245a, hsa-mir-1245b, hsa-mir-1246, hsa-mir-1247, hsa-mir-1249, hsa-mir-1256, hsa-mir-1258, hsa-mir-125a, hsa-mir-126, hsa-mir-1260a, hsa-mir-1266, hsa-mir-127, hsa-mir-1271, hsa-mir-1273c, hsa-mir-1275, hsa-mir-1286, hsa-mir-1287, hsa-mir-1290, hsa-mir-1293, hsa-mir-1296, hsa-mir-1297, hsa-mir-1299, hsa-mir-1301, hsa-mir-1303,
hsa-mir-1305, hsa-mir-130a, hsa-mir-130b, hsa-mir-132, hsa-mir-1322, hsa-mir-1323, hsa-mir-134, hsa-mir-135b, hsa-mir-136, hsa-mir-137, hsa-mir-139, hsa-mir-140, hsa-mir-141, hsa-mir-142, hsa-mir-143, hsa-mir-144, hsa-mir-145, hsa-mir-1469, hsa-mir-146a, hsa-mir-146b, hsa-mir-1471, hsa-mir-147a, hsa-mir-147b, hsa-mir-148a, hsa-mir-148b,
hsa-mir-149, hsa-mir-150, hsa-mir-151a, hsa-mir-151b, hsa-mir-152, hsa-mir-154, hsa-mir-155, hsa-mir-15a, hsa-mir-15b, hsa-mir-17, hsa-mir-181a-2, hsa-mir-181c, hsa-mir-181d, hsa-mir-182, hsa-mir-1827, hsa-mir-183, hsa-mir-184, hsa-mir-185, hsa-mir-186, hsa-mir-187, hsa-mir-188, hsa-mir-18a, hsa-mir-18b, hsa-mir-1909, hsa-mir-190a,
hsa-mir-190b, hsa-mir-191, hsa-mir-1915, hsa-mir-192, hsa-mir-193a, hsa-mir-193b, hsa-mir-195, hsa-mir-196b, hsa-mir-197, hsa-mir-198, hsa-mir-199b, hsa-mir-19a, hsa-mir-200a, hsa-mir-200b, hsa-mir-200c, hsa-mir-202, hsa-mir-204, hsa-mir-205, hsa-mir-206, hsa-mir-208a, hsa-mir-208b, hsa-mir-20a, hsa-mir-20b, hsa-mir-21, hsa-mir-210,
hsa-mir-211, hsa-mir-2110, hsa-mir-212, hsa-mir-214, hsa-mir-215, hsa-mir-216a, hsa-mir-216b, hsa-mir-217, hsa-mir-22, hsa-mir-221, hsa-mir-222, hsa-mir-223, hsa-mir-224, hsa-mir-2355, hsa-mir-23a, hsa-mir-23b, hsa-mir-25, hsa-mir-26b, hsa-mir-27a, hsa-mir-27b, hsa-mir-28, hsa-mir-2861, hsa-mir-296, hsa-mir-297, hsa-mir-298,
hsa-mir-299, hsa-mir-29a, hsa-mir-29c, hsa-mir-300, hsa-mir-301a, hsa-mir-301b, hsa-mir-302a, hsa-mir-302b, hsa-mir-302c, hsa-mir-302d, hsa-mir-302e, hsa-mir-302f, hsa-mir-30a, hsa-mir-30b, hsa-mir-30d, hsa-mir-30e, hsa-mir-31, hsa-mir-3148, hsa-mir-3151, hsa-mir-3163, hsa-mir-3186, hsa-mir-3196, hsa-mir-32, hsa-mir-320a, hsa-mir-320e,
hsa-mir-323a, hsa-mir-323b, hsa-mir-324, hsa-mir-325, hsa-mir-326, hsa-mir-328, hsa-mir-330, hsa-mir-331, hsa-mir-335, hsa-mir-337, hsa-mir-338, hsa-mir-339, hsa-mir-33a, hsa-mir-33b, hsa-mir-340, hsa-mir-342, hsa-mir-345, hsa-mir-346, hsa-mir-34a, hsa-mir-34b, hsa-mir-34c, hsa-mir-361, hsa-mir-362, hsa-mir-363, hsa-mir-365a,
hsa-mir-365b, hsa-mir-367, hsa-mir-369, hsa-mir-370, hsa-mir-371a, hsa-mir-372, hsa-mir-373, hsa-mir-374a, hsa-mir-374b, hsa-mir-375, hsa-mir-376b, hsa-mir-376c, hsa-mir-377, hsa-mir-378a, hsa-mir-378b, hsa-mir-378c, hsa-mir-378e, hsa-mir-378f, hsa-mir-378g, hsa-mir-378h, hsa-mir-378i, hsa-mir-379, hsa-mir-381, hsa-mir-382, hsa-mir-383,
hsa-mir-384, hsa-mir-3940, hsa-mir-409, hsa-mir-410, hsa-mir-411, hsa-mir-421, hsa-mir-422a, hsa-mir-423, hsa-mir-424, hsa-mir-425, hsa-mir-4257, hsa-mir-429, hsa-mir-4306, hsa-mir-431, hsa-mir-432, hsa-mir-433, hsa-mir-448, hsa-mir-449a, hsa-mir-449b, hsa-mir-449c, hsa-mir-450b, hsa-mir-451a, hsa-mir-451b, hsa-mir-452, hsa-mir-454,
hsa-mir-455, hsa-mir-483, hsa-mir-484, hsa-mir-485, hsa-mir-487a, hsa-mir-487b, hsa-mir-488, hsa-mir-489, hsa-mir-490, hsa-mir-491, hsa-mir-492, hsa-mir-493, hsa-mir-494, hsa-mir-495, hsa-mir-497, hsa-mir-498, hsa-mir-499a, hsa-mir-499b, hsa-mir-500a, hsa-mir-500b, hsa-mir-501, hsa-mir-502, hsa-mir-503, hsa-mir-504, hsa-mir-505,
hsa-mir-506, hsa-mir-507, hsa-mir-508, hsa-mir-510, hsa-mir-511, hsa-mir-513b, hsa-mir-513c, hsa-mir-517a, hsa-mir-517c, hsa-mir-518b, hsa-mir-518c, hsa-mir-518e, hsa-mir-518f, hsa-mir-519b, hsa-mir-519c, hsa-mir-519d, hsa-mir-519e, hsa-mir-520a, hsa-mir-520b, hsa-mir-520c, hsa-mir-520d, hsa-mir-520e, hsa-mir-520f, hsa-mir-520g, hsa-mir-520h,
hsa-mir-522, hsa-mir-523, hsa-mir-524, hsa-mir-525, hsa-mir-526b, hsa-mir-527, hsa-mir-532, hsa-mir-539, hsa-mir-542, hsa-mir-544a, hsa-mir-544b, hsa-mir-545, hsa-mir-548b, hsa-mir-548c, hsa-mir-551a, hsa-mir-552, hsa-mir-557, hsa-mir-561, hsa-mir-564, hsa-mir-567, hsa-mir-569, hsa-mir-570, hsa-mir-571, hsa-mir-572, hsa-mir-574,
hsa-mir-575, hsa-mir-577, hsa-mir-582, hsa-mir-583, hsa-mir-584, hsa-mir-589, hsa-mir-590, hsa-mir-591, hsa-mir-592, hsa-mir-593, hsa-mir-595, hsa-mir-596, hsa-mir-598, hsa-mir-599, hsa-mir-600, hsa-mir-601, hsa-mir-602, hsa-mir-603, hsa-mir-605, hsa-mir-608, hsa-mir-610, hsa-mir-611, hsa-mir-612, hsa-mir-614, hsa-mir-615,
hsa-mir-616, hsa-mir-617, hsa-mir-619, hsa-mir-621, hsa-mir-622, hsa-mir-624, hsa-mir-625, hsa-mir-627, hsa-mir-628, hsa-mir-629, hsa-mir-630, hsa-mir-632, hsa-mir-633, hsa-mir-635, hsa-mir-636, hsa-mir-637, hsa-mir-638, hsa-mir-640, hsa-mir-641, hsa-mir-642a, hsa-mir-642b, hsa-mir-646, hsa-mir-647, hsa-mir-648, hsa-mir-650,
hsa-mir-652, hsa-mir-654, hsa-mir-655, hsa-mir-657, hsa-mir-658, hsa-mir-659, hsa-mir-660, hsa-mir-661, hsa-mir-662, hsa-mir-663a, hsa-mir-663b, hsa-mir-668, hsa-mir-671, hsa-mir-675, hsa-mir-708, hsa-mir-711, hsa-mir-718, hsa-mir-744, hsa-mir-758, hsa-mir-760, hsa-mir-765, hsa-mir-766, hsa-mir-767, hsa-mir-769, hsa-mir-873,
hsa-mir-874, hsa-mir-885, hsa-mir-922, hsa-mir-92b, hsa-mir-93, hsa-mir-933, hsa-mir-935, hsa-mir-938, hsa-mir-942, hsa-mir-944, hsa-mir-95, hsa-mir-96, hsa-mir-98, hsa-mir-99a, hsa-mir-99b

microRNA set: Marek disease
